Organism: Homo sapiens
Source: Enrichr library Orphanet Augmented 2021
Set type: genes associated with a disease
Resource: http://www.orphadata.org/

Genes (101):
- MYO1F (myosin IF)
- ITGAL (integrin subunit alpha L)
- SCART1 (scavenger receptor family member expressed on T cells 1)
- ARHGAP15 (Rho GTPase activating protein 15)
- FGD2 (FYVE, RhoGEF and PH domain containing 2)
- INPP5B (inositol polyphosphate-5-phosphatase B)
- NADSYN1 (NAD synthetase 1)
- CCDC200 (coiled-coil domain containing 200)
- IL12RB1 (interleukin 12 receptor subunit beta 1)
- SPDYE16 (speedy/RINGO cell cycle regulator family member E16)
- TRIM73 (tripartite motif containing 73)
- SLFN12L (schlafen family member 12 like)
- CCDC88B (coiled-coil and HOOK domain protein 88B)
- RILPL2 (Rab interacting lysosomal protein like 2)
- CCDC125 (coiled-coil domain containing 125)
- CLN3 (CLN3 lysosomal/endosomal transmembrane protein, battenin)
- ACAP1 (ArfGAP with coiled-coil, ankyrin repeat and PH domains 1)
- CATSPERG (catsper channel auxiliary subunit gamma)
- LAIR1 (leukocyte associated immunoglobulin like receptor 1)
- SPN (sialophorin)
- TSLIG3C (tRNA splicing ligase complex subunit 3C)
- ADGRE2 (adhesion G protein-coupled receptor E2)
- IKZF3 (IKAROS family zinc finger 3)
- CIITA (class II major histocompatibility complex transactivator)
- DNASE1 (deoxyribonuclease 1)
- DNAH1 (dynein axonemal heavy chain 1)
- LAX1 (lymphocyte transmembrane adaptor 1)
- HINFP (histone H4 transcription factor)
- PTPN7 (protein tyrosine phosphatase non-receptor type 7)
- LY9 (lymphocyte antigen 9)
- ARHGAP30 (Rho GTPase activating protein 30)
- AP000347
- RPL32P3 (ribosomal protein L32 pseudogene 3)
- ITK (IL2 inducible T cell kinase)
- CTC1 (CST telomere replication complex component 1)
- PLEKHM1P1 (pleckstrin homology and RUN domain containing M1 pseudogene 1)
- CLK3 (CDC like kinase 3)
- CHST12 (carbohydrate sulfotransferase 12)
- POLM (DNA polymerase mu)
- NLRC3 (NLR family CARD domain containing 3)
- CCDC57 (coiled-coil domain containing 57)
- CARINH (colitis associated IRF1 antisense regulator of intestinal homeostasis)
- CRACR2A (calcium release activated channel regulator 2A)
- SLC25A45 (solute carrier family 25 member 45)
- RRN3P3 (RRN3 pseudogene 3)
- TAF8 (TATA-box binding protein associated factor 8)
- VRK3 (VRK serine/threonine kinase 3)
- HSH2D (hematopoietic SH2 domain containing)
- NUGGC (nuclear GTPase, germinal center associated)
- SEPTIN1 (septin 1)
- ACSF3 (acyl-CoA synthetase family member 3)
- GABPB2 (GA binding protein transcription factor subunit beta 2)
- PSD4 (pleckstrin and Sec7 domain containing 4)
- BORCS8 (BLOC-1 related complex subunit 8)
- PARP15 (poly(ADP-ribose) polymerase family member 15)
- CNR2 (cannabinoid receptor 2)
- MTO1 (mitochondrial tRNA translation optimization 1)
- ZC3H12D (zinc finger CCCH-type containing 12D)
- C16orf54 (chromosome 16 open reading frame 54)
- TRAF3IP3 (TRAF3 interacting protein 3)
- DNHD1 (dynein heavy chain domain 1)
- NPIPB4 (nuclear pore complex interacting protein family member B4)
- STAG3L3 (STAG3 cohesin complex component like 3 (pseudogene))
- C5AR2 (complement C5a receptor 2)
- HEMK1 (HemK methyltransferase 1, mitochondrial release factors N(5)-glutamine)
- AKNA (AT-hook transcription factor)
- GOLGA2P5 (GOLGA2 pseudogene 5)
- SLAMF6 (SLAM family member 6)
- ANKMY1 (ankyrin repeat and MYND domain containing 1)
- C15orf40 (chromosome 15 open reading frame 40)
- POLR1HASP (POLR1H antisense, pseudogene)
- CD6 (CD6 molecule)
- SCAND2P (SCAN domain containing 2 pseudogene)
- SIGLEC10 (sialic acid binding Ig like lectin 10)
- TBC1D10C (TBC1 domain family member 10C)
- KLHDC4 (kelch domain containing 4)
- NIBAN3 (niban apoptosis regulator 3)
- POLR2J3 (RNA polymerase II subunit J3)
- ZNF276 (zinc finger protein 276)
- MZB1 (marginal zone B and B1 cell specific protein)
- TPCN2 (two pore segment channel 2)
- DOCK8 (dedicator of cytokinesis 8)
- HELB (DNA helicase B)
- SFI1 (SFI1 centrin binding protein)
- SZT2 (SZT2 subunit of KICSTOR complex)
- TMC8 (transmembrane channel like 8)
- KLHL6 (kelch like family member 6)
- VAV1 (vav guanine nucleotide exchange factor 1)
- FCRL5 (Fc receptor like 5)
- ZNF101 (zinc finger protein 101)
- PATL2 (PAT1 homolog 2)
- ATG16L2 (autophagy related 16 like 2)
- POU2AF1 (POU class 2 homeobox associating factor 1)
- P2RY8 (P2Y receptor family member 8)
- SCIMP (SLP adaptor and CSK interacting membrane protein)
- MYO1G (myosin IG)
- SNX29P2 (sorting nexin 29 pseudogene 2)
- NCKAP1L (NCK associated protein 1 like)
- PHYKPL (5-phosphohydroxy-L-lysine phospho-lyase)
- CD84 (CD84 molecule)
- ZNF169 (zinc finger protein 169)

Set: Combined malonic and methylmalonic acidemia ORPHA:289504
